LIN28B (lin-28 RNA binding posttranscriptional regulator B)
Homo sapiens, ChEA3 tissue library, endocrine glands

Content: genes co-expressed with the factor in samples of this tissue

Co-expressed genes (300):
CIBAR1P2, NDUFA10, EIF3EP2, GPR82, ADAM3A, PARP11, ISLR2, DDX50P1, STOML1, NR1I3, HCN1, ACOXL, RP11-510I6.2, KIAA1210, TNNT2, RPL12P26, ING2, GSG1, RPH3A, RP11-805L22.2, FBXW12, SLC9A4, ATP8B5P, FAR2P3, FAM227B,
GALNTL5, CEP112, NCF4, CFAP206, NPHS2, RPL31P50, C1orf146, NPM3, RPL12P7, RP11-465I4.3, BST1, AC005740.3, AC005077.7, PLPPR4, TECRP1, KHDC1, MALRD1, SLC8B1, EIF4BP2, AGMO, SLIRP-OT1, RP11-603K19.1, RPL10P3, NR2E1, CLSPN,
SLC35F1, UGT1A1, PRR7, RPP21, NAGK, C12orf43, TMEM119, PLAC9, VWA5B1, POLR1D, RPL34P31, ZC3H12D, HEATR5B, PLPPR2, NALCN, CCL15, WFDC8, RPL7P9, ZNF260, KLHDC8B, FAM27E3, NOL9, ANKS3, CYP8B1, PARPBP,
RP11-646D13.1, PCDHGA5, HSD17B7, P2RX5-TAX1BP3, MARCKSL1P2, ZNF8, NTAN1, TENT4B, AC013262.1, FAM86DP, BCORP1, IGFLR1, FARSB, ZNF157, ITGAD, TTLL9, CDH7, CDYL, AC007679.1, PDSS2, DTD2, MICB, ZNF576, CATSPERB, PDZD7,
LHX9, MNS1, MS4A7, GCSHP5, CIART, MKNK1, GPATCH11, FANCC, PAEP, UBR1, SLC36A3, C20orf144, FFAR2, NANP, GCSH, RHOXF2, CHCHD1, ISG20, SPECC1L-ADORA2A, RPL12P1, RP11-77I22.4, ZNF880, RP11-153I24.5, IRAK1BP1, RP11-169L17.3,
RP11-570L14.1, MRPL3, CMBL, ACSM2B, WRAP73, RP11-621K7.1, THAP9, SPATA32, GRM6, INPP5E, BRIP1, PLA2G4E, TRIM39, DRC9, DNAH17, PPP1R27, TECR, CSF3R, KLF8, SLC68A1, PPIAP11, INSYN1, CYP2B6, GNG7, MRI1,
SFXN1, IQANK1, DIRAS2, SRARP, ZNF268, SLC22A11, TTLL2, TMEM169, CNTLN, KCNAB3, TTLL7, CD27, DFFA, AARS2, TRMT2B, KLHL6, POU5F2, PPIAL4G, GS1-184P14.2, RPP14, KCNE3, RP11-331G2.6, PPID, APBA2, LETM2,
ACTR10, LRAT, GS1-21A4.2, HYPK, FASTKD1, ARFRP1, BRD4, SAG, QPCTL, MIDEAS, GDPD2, ATP5MC2, CTD-2207O23.10, PPIAP23, HAX1, ATP1B2, FCN1, IGF2BP3, RPL34P27, CLVS1, RP11-269M20.1, NME6, NUP43, ZNF212, WNT2B,
AC004129.9, LRRIQ1, ZBTB8B, AJUBA, ZNF253, MSH5, RP11-49G2.4, RP4-725G10.3, AC092106.1, NIFKP3, NAPG, LZTS2, TRMT10B, WDR59, CTD-2302E22.1, AC156455.2, RP11-51O6.1, AACS, TJP1, CORO2A, ZNF724, RP11-8P13.1, HACE1, TTC34, AF121897.4,
RPL37AP1, EIF4BP8, CFL1P6, ADH5P4, PPIAP27, SERAC1, RP11-158C21.2, MTBP, INKA2, RPSAP66, CDH18, HACD1, SCIMP, BOLA3P3, RP11-432F4.2, AC136289.1, RPS18P6, RPS27AP2, SPCS2P1, ZNF66, MTND1P27, RP11-298C3.2, OR5F1, CTD-3107M8.1, PYY,
TEDDM2P, PFAS, RPS20P5, CBX1P3, RP11-83M16.1, KATNAL1, GATA4, CIR1P1, RP11-417J1.3, OR7E104P, NBEAP1, HELB, DNAJC19P1, BTF3L4P4, ZNF876P, KRTAP10-6, AC138517.6, RP4-654H19.2, RP11-550C4.4, RPL37P1, PMCHL1, RP11-486O13.3, SAGE4P, SNRPGP10, SPDYE9,
MTND4P5, TMEM270, RP11-368J22.2, RP11-401N16.2, MIX23P1, RP4-603I14.3, SPDYE19P, DRD5, TLCD5, RNF121, RP11-813P10.2, CTD-2515H24.1, MINAR2, HNRNPA1P65, RP1-140K8.2, RP11-777B9.4, FABP5P1, CFAP299, CCR12P, ZNF674, RP11-748L13.2, PRSS59P, U66059.29, RP1-56K13.6, CH17-8C20.5
